Pathway: hypermethioninemia pathway
Species: Rattus norvegicus
Database: Rat Genome Database Pathway Ontology annotations
Description: A condition resulting from alterations in the methionine cycle/metabolism.
Identifier: PW:0002471
Synonyms: hypermethioninemia disease pathway
Parent terms: is a inborn error of amino acid metabolism pathway
Evidence codes: ISO sequence orthology

Genes annotated directly: ISO from SMPDB (19):
Ahcy Amd1 Bhmt Cbs Chdh Cth Dnmt1 Il4i1 Mars1 Mat2a Mat2b Msrb2 Msrb3 Mtap Mtfmt Mthfr Mtr Shmt1 Srm
